PNKP (Homo sapiens): relations recorded in curated interaction databases

PNKP interacts with A1BG (BIND) [PMID 15260972]; ACTA2 (BioGRID) [PMID 33961781]; AGTPBP1 (BioGRID) [PMID 15385968]; APP (BioGRID) [PMID 21832049]; APTX (HPRD) [PMID 15367657]; AR (BIND) [PMID 16137620]; ARK2N (BioGRID) [PMID 15385968]; ATAD3B (BioGRID) [PMID 17353931]; ATF2 (BIND) [PMID 15546613]; ATPAF1 (BioGRID) [PMID 35831314]; ATXN3 (BioGRID) [PMID 25590633, 30994454]; BCKDK (BioGRID) [PMID 35831314]; BLVRA (BIND) [PMID 16137620]; BRD3 (BioGRID) [PMID 30554943]; BRD4 (BioGRID) [PMID 30554943, 32416067]; C6orf62 (BioGRID) [PMID 33961781]; CACFD1 (IntAct/BioGRID) [PMID 32296183]; CAMK2A (BioGRID) [PMID 33961781]; CAMK2B (IntAct/BioGRID) [PMID 32296183]; CARD10 (IntAct/BioGRID) [PMID 32296183]; CARM1 (BIND) [PMID 16137620]; CASP2 (HPRD) [PMID 15073321, 16652156]; CCDC14 (IntAct/BioGRID) [PMID 32296183]; CCDC43 (IntAct/BioGRID) [PMID 26186194, 28514442, 32296183, 33961781]; CCDC85B (HPRD) [PMID 16189514].
PNKP interacts with CDC6 (BIND) [PMID 16109380]; CDK11B (BioGRID) [PMID 15385968]; CHAT (IntAct) [PMID 32814053]; CISD2 (IntAct/BioGRID) [PMID 32296183]; CIT (BioGRID) [PMID 31586073]; CLDN11 (BIND) [PMID 15924147]; CLUAP1 (BioGRID) [PMID 29615496]; CNTROB (IntAct/BioGRID) [PMID 32296183]; COL17A1 (IntAct/BioGRID) [PMID 32296183]; CRADD (HPRD) [PMID 15073321, 16652156]; CREBBP (BIND/BioGRID) [PMID 15829968, 30994454]; CTNNB1 (BIND) [PMID 15829968]; DCAF1 (BioGRID) [PMID 15385968]; DCPS (BioGRID) [PMID 26344197]; DDX20 (IntAct/BioGRID) [PMID 17353931]; DNAAF5 (IntAct/BioGRID) [PMID 17353931]; DVL3 (IntAct/BioGRID) [PMID 32296183]; E2F4 (BIND) [PMID 11799067, 15525513, 15782160]; EED (BioGRID) [PMID 24457600]; EFEMP2 (HPRD) [PMID 16189514]; EIF4ENIF1 (BioGRID) [PMID 34133714]; EMX2 (BioGRID) [PMID 33961781]; EP300 (BIND) [PMID 16137620]; ESR1 (IntAct/BioGRID) [PMID 31527615]; FADD (HPRD) [PMID 10825539].
PNKP interacts with FADS6 (IntAct/BioGRID) [PMID 32296183]; FBXO32 (BioGRID) [PMID 33462405]; FGFR3 (IntAct) [PMID 32814053]; FMO2 (BioGRID) [PMID 22242598]; FOXA1 (BioGRID) [PMID 30572598]; FOXO3 (IntAct/BioGRID) [PMID 25609649]; GAS8 (IntAct/BioGRID) [PMID 32296183]; GEMIN4 (BioGRID) [PMID 15385968]; GZMK (IntAct/BioGRID) [PMID 21988832]; H2AC4 (BioGRID) [PMID 27248496]; H2AC8 (BioGRID) [PMID 27248496]; H2BC21 (BioGRID) [PMID 35271311]; H2BC3 (BioGRID) [PMID 27248496]; H4C1 (BioGRID) [PMID 27248496, 30804502]; H4C11 (BioGRID) [PMID 27248496, 30804502]; H4C12 (BioGRID) [PMID 27248496, 30804502]; H4C13 (BioGRID) [PMID 27248496, 30804502]; H4C14 (BioGRID) [PMID 27248496, 30804502]; H4C15 (BioGRID) [PMID 27248496, 30804502]; H4C16 (BioGRID) [PMID 27248496, 30804502]; H4C2 (BioGRID) [PMID 27248496, 30804502]; H4C3 (BioGRID) [PMID 27248496, 30804502]; H4C4 (BioGRID) [PMID 27248496, 30804502]; H4C5 (BioGRID) [PMID 27248496, 30804502]; H4C6 (BioGRID) [PMID 27248496, 30804502].
PNKP interacts with H4C8 (BioGRID) [PMID 27248496, 30804502]; H4C9 (BioGRID) [PMID 27248496, 30804502]; HAP1 (BioGRID) [PMID 30994454]; HBA1 (IntAct/BioGRID) [PMID 28514442, 33961781]; HBA2 (IntAct/BioGRID) [PMID 28514442, 33961781]; HBB (IntAct/BioGRID) [PMID 28514442, 33961781]; HMGA1 (BIND) [PMID 15924147]; HNF4A (BIND) [PMID 14988562]; HNRNPU (BioGRID) [PMID 15385968]; HTT (BioGRID) [PMID 30994454]; IKZF1 (IntAct/BioGRID) [PMID 25416956, 32296183]; IRF2 (IntAct/BioGRID) [PMID 30833792]; JUN (BIND) [PMID 15546613]; KANK2 (IntAct/BioGRID) [PMID 32296183]; KAT5 (BIND) [PMID 15829968]; KDM1A (IntAct/BioGRID) [PMID 23455924]; KLHL12 (IntAct/BioGRID) [PMID 32296183]; KRTAP4-12 (IntAct/BioGRID/HPRD) [PMID 16189514]; LAS1L (IntAct/BioGRID) [PMID 17353931]; LIG3 (IntAct/BioGRID) [PMID 11163244, 17353931, 30994454, 33961781]; LIG4 (IntAct/BioGRID) [PMID 15385968, 17353931]; LMNA (BioGRID) [PMID 24623722]; MADD (HPRD) [PMID 10825539]; MAGEA11 (IntAct/BioGRID/HPRD) [PMID 16189514]; MAPT (BioGRID) [PMID 36634849].
PNKP interacts with MBD3 (BIND) [PMID 14633992]; MCC (IntAct/BioGRID) [PMID 32296183]; MCM3 (IntAct/BioGRID) [PMID 15385968, 17353931]; MCM5 (BIND/BioGRID) [PMID 15385968, 16109380]; MDFI (HPRD) [PMID 16189514]; MECP2 (BIND) [PMID 14633992]; MED1 (BIND) [PMID 16137620]; MEOX2 (BioGRID) [PMID 32296183]; MGST2 (IntAct/BioGRID) [PMID 32296183]; MID1 (BioGRID) [PMID 22939629]; MSANTD4 (IntAct/BioGRID) [PMID 32296183]; MYOZ1 (IntAct/BioGRID/HPRD) [PMID 16189514]; NASP (BioGRID) [PMID 15385968]; NCOA1 (BIND) [PMID 16137620]; NCOA2 (BIND) [PMID 16137620]; NCOA3 (BIND) [PMID 16137620]; NF2 (BioGRID) [PMID 26549023]; NKX2-1 (BioGRID) [PMID 28192407]; NOL3 (IntAct/BioGRID) [PMID 17353931]; NOLC1 (BioGRID) [PMID 15385968]; NOM1 (BioGRID) [PMID 17353931]; NRDC (BioGRID) [PMID 15385968]; NTRK1 (BioGRID) [PMID 25921289]; NUP93 (IntAct/BioGRID) [PMID 17353931]; NUPR1 (BioGRID) [PMID 32780723].
PNKP interacts with OBI1 (BioGRID) [PMID 32296183]; OGT (BioGRID) [PMID 32994395]; ORC1 (BIND) [PMID 16109380]; ORC2 (BIND) [PMID 15910003, 16109380]; ORC4 (BIND) [PMID 16109380]; PARP1 (BioGRID) [PMID 15385968, 35271311]; PGRMC1 (BioGRID) [PMID 31067491]; PICK1 (IntAct/BioGRID) [PMID 32296183]; PNMA5 (IntAct/BioGRID) [PMID 32296183]; POLB (IntAct/BioGRID) [PMID 11163244, 26186194, 28514442, 33961781]; POLR2A (BIND/BioGRID) [PMID 15899964, 30994454]; PPIE (BioGRID) [PMID 27684187]; PRKDC (BioGRID) [PMID 15385968]; PRKN (BioGRID) [PMID 35509820]; PSTPIP1 (IntAct/BioGRID) [PMID 32296183]; RBL2 (BIND) [PMID 15525513]; RBPJ (BioGRID) [PMID 36129980]; RPA1 (BioGRID) [PMID 24332808]; RPA2 (BioGRID) [PMID 24332808]; RPA3 (BioGRID) [PMID 24332808]; RPRM (IntAct/BioGRID) [PMID 32296183]; RUVBL1 (BIND) [PMID 15829968]; SBDS (BioGRID) [PMID 26344197]; SERPINB13 (BIND) [PMID 15829968]; SFT2D1 (IntAct/BioGRID) [PMID 32296183].
PNKP interacts with SLC25A12 (IntAct/BioGRID) [PMID 17353931]; SMAD5 (IntAct/BioGRID/HPRD) [PMID 15231748]; SNCA (BioGRID) [PMID 36634849]; SNX2 (IntAct/BioGRID) [PMID 32296183]; SP1 (BIND) [PMID 15838506]; SP4 (IntAct/BioGRID) [PMID 32296183]; SQSTM1 (BioGRID) [PMID 30581152]; SSRP1 (BioGRID) [PMID 15385968, 35271311]; SUPT16H (BioGRID) [PMID 15385968]; SUV39H1 (IntAct/BioGRID) [PMID 23455924]; SYNGR1 (IntAct/BioGRID) [PMID 32296183]; SYNGR3 (IntAct/BioGRID) [PMID 32296183]; SYP (IntAct/BioGRID) [PMID 32296183]; TAF1 (BIND) [PMID 15899964, 15988478]; TAF4 (BioGRID) [PMID 30994454]; TARBP2 (IntAct/BioGRID) [PMID 32296183]; TBC1D1 (IntAct/BioGRID) [PMID 32296183]; TBP (BIND) [PMID 16137620]; TCOF1 (BioGRID) [PMID 15385968]; THAP1 (IntAct/BioGRID) [PMID 32296183]; TLK2 (IntAct) [PMID 33323470]; TMEM239 (IntAct/BioGRID) [PMID 32296183]; TNIP1 (IntAct/BioGRID) [PMID 25416956, 32296183]; TP53 (BIND) [PMID 16009130]; TP53BP1 (IntAct) [PMID 21637298].
PNKP interacts with TP73 (BIND) [PMID 15893728]; TRIM25 (BioGRID) [PMID 29117863]; TRIM26 (BioGRID) [PMID 15385968]; TRIM37 (IntAct/BioGRID/HPRD) [PMID 16189514, 32296183]; TRIM67 (BioGRID) [PMID 36215168]; UBE2O (BioGRID) [PMID 15385968]; UBQLN1 (IntAct) [PMID 32814053]; XRCC1 (BIND/IntAct/BioGRID/HPRD) [PMID 11163244, 15066279, 15367657, 15385968, 17353931, 19155274 and 4 more]; XRCC4 (IntAct/BioGRID/HPRD) [PMID 15385968, 17353931, 21637298, 26186194, 28514442, 32296183 and 1 more]; XRCC5 (BIND/BioGRID) [PMID 15385968, 15910003]; XRCC6 (BioGRID) [PMID 15385968]; YWHAQ (IntAct/BioGRID) [PMID 17353931]; YWHAZ (IntAct) [PMID 17353931]; ZBTB14 (IntAct/BioGRID) [PMID 25416956, 32296183]; ZNF639 (IntAct/BioGRID) [PMID 25416956, 32296183].
PNKP is in a complex with APLF (IntAct) [PMID 14681455, 21652643, 33087283, 34339737]; APTX (IntAct) [PMID 14681455, 21652643, 33087283, 34339737]; LIG3 (IntAct/CORUM) [PMID 11163244, 14681455, 15744309, 21652643, 33087283, 34339737]; LIG4 (CORUM) [PMID 15385968]; POLB (IntAct/CORUM) [PMID 11163244, 14681455, 21652643, 33087283, 34339737]; TDP1 (IntAct/CORUM) [PMID 14681455, 15744309, 21652643, 33087283, 34339737]; XRCC1 (IntAct/CORUM) [PMID 11163244, 14681455, 15744309, 21652643, 33087283, 34339737]; XRCC4 (CORUM) [PMID 15385968].